Organism: Caenorhabditis elegans
Source: WormEnrichr library Coexpression Predicted GO Biological Process 2018
Set type: genes predicted for the term from their co-expression with genes already linked to it

Genes (171):
aap-1, acl-11, algn-8, apc-1, apc-17, aspm-1, atl-1, atm-1, bmk-1, C17G10.1, catp-6, catp-8, cdk-11.1, cep-1, cin-4, cku-70, clk-2, coh-3, coh-4, cpsf-1, cpsf-3, cua-1, czw-1, dcr-1, ddb-1,
dis-3, dkc-1, dna-2, dog-1, drh-3, ego-1, elpc-1, elpc-4, eri-1, etc-1, exos-9, F25G6.9, F26F2.7, F45G2.9, F52C12.2, F52C6.3, F56D2.2, fan-1, fbf-1, fcd-2, figl-1, fzo-1, gcn-2, gex-3, glp-1,
gly-14, gon-4, gop-1, got-2.1, gro-1, him-1, him-17, him-6, hira-1, hpr-17, htp-3, ife-5, ints-2, ipla-3, jmjd-1.2, K02F3.12, K05C4.5, K10C3.5, K12D12.5, klp-19, lars-1, let-363, lpd-7, mdt-20, mes-3,
met-2, mlst-8, mog-7, mre-11, msh-2, msh-5, msh-6, mtcu-1, mtg-1, mtk-1, mtm-1, mtr-4, mtrf-1L, mus-101, mut-14, mut-7, nfi-1, nfx-1, nmy-2, nol-10, nol-9, nop-1, nos-1, npp-10, npp-15,
npp-21, npp-6, nrde-1, nrde-2, ocrl-1, parg-1, parn-1, pgs-1, phka-1, pigg-1, pms-2, pold-1, pole-1, polq-1, prde-1, prmt-5, prp-18, puf-12, R05D3.12, rad-50, rars-1, rbd-1, rcq-5, rde-1, rgr-1,
rha-2, rod-1, rpom-1, rrf-3, rtel-1, sart-3, scc-1, scc-3, sep-1, sin-3, sir-2.4, smc-4, smg-3, smgl-1, smgl-2, smrc-1, spd-1, spd-5, spr-5, such-1, T16G12.6, tag-151, tbcd-1, tbck-1, teg-4,
thoc-2, tim-1, toe-1, top-3A, tpp-2, tra-2, trr-1, tsen-34, vars-1, vps-16, vps-18, vps-51, wrn-1, Y41C4A.9, Y45F10D.7, Y48B6A.13, Y53C12B.1, Y54E10A.11, ZK1127.5, znfx-1, zyg-9

Gene set: tRNA wobble base modification (GO:0002097)
